Organism: Homo sapiens
Source: miEAA, NPInter precursor

microRNAs (6):
- hsa-mir-222
- hsa-mir-196a-2
- hsa-mir-320a
- hsa-mir-98
- hsa-mir-6838
- hsa-mir-107

microRNA set: CTD-2196E14.4
